Kinase: PTK2 (protein tyrosine kinase 2)
Species: Homo sapiens
Database: KEA3, PhosD.All library
Content: substrates predicted by PhosD

Predicted substrates (495):
MAPK12, MYF6, LATS1, VASP, AJUBA, ABI1, MARK4, SRPK1, IRF3, STAT3, PSG9, SH3GL2, NFKB1, IQGAP1, BCAR1, SYNE2, COPS4, RNF138, SOCS2, FES, KIT, DAB2, GIT1, NCAM1, HES1,
SMAD3, TRAF2, RADIL, SASH3, TERF1, PBX2, RNF40, MAPKAPK3, STAT1, APBB1, MAPK14, TXN, GRK3, SPTAN1, HCK, CSRP3, F13A1, KDM6B, RNF11, CDK3, MOG, PIM1, CLK3, INPPL1, NCK2,
AMPH, PLD2, ABL1, COPS3, SYK, CHD3, GSK3A, PTPRK, NUAK2, ZHX1, MYC, NCOA1, WAS, SH3BP1, TRIM33, SMAD7, RGS3, P4HA1, DLG5, TGFBR1, MYOT, OPCML, CHEK1, TTN, PTPRB,
IL6ST, EPHX2, TRIB3, TAF15, PRKDC, SH3GL1, PAK2, ERBB3, DBNL, TRIM72, FEM1B, TNK2, PTPRJ, BARD1, ACTN2, NEK6, SMAD4, MAPK1, PRDX1, PRKCB, LYN, CAMK2A, APTX, PNKP, NKX3-2,
BTK, KMT2B, MTOR, CEACAM1, MYBL2, ARHGEF18, SMAD9, YES1, MAX, RBX1, LCK, SHC3, SH2D3A, MNAT1, FRS2, RNF5, SMAD1, KSR2, EPHA2, HLTF, GRK6, TRIP10, ITK, PIK3R1, IGSF8,
CSRP1, MARK3, TRPC5, RELA, BCAR3, P4HB, GRK2, CDK2, EPB41L1, ATP9A, S100A7, CDK8, PAX6, CDK7, NCK1, LRRK2, VAV1, NEDD9, STK35, GRB7, FLT1, CIB1, TXNDC9, CRK, ANKRD28,
PTPN6, PTPRO, IRS1, RING1, DLG3, NFKB2, PTPN21, ADAP2, FGFR4, PAK4, TFEC, MAPRE1, GAB1, SPARCL1, MDM4, PML, CTTN, ASAP1, TEK, ACTN4, LRSAM1, SH2D4A, RCHY1, PRDX6, MCRS1,
CDKN2A, PLK3, SNIP1, DOCK1, DYRK3, PEAK1, HCLS1, TRAF6, NPHP1, NXNL1, RELB, IFIT3, ATP1A1, PSMD14, PACSIN2, CDK5, ST14, MAPKAPK5, PLCG1, CSNK1A1, CDK12, PALLD, LASP1, ARHGAP32, ARHGEF7,
RUFY1, NF2, AKT1, DOK2, LPP, VPS11, FHL1, REL, NEO1, PAX3, PTK2B, DST, INPP5D, COPS5, MYOG, RET, CSK, CDH1, CDK1, PRKCD, MAP3K5, ARHGAP15, SMAD6, SRPK3, ZEB2,
DOK5, ACTN1, NLK, IGF1R, S100A10, GTF2H1, WNK1, TNKS2, ERBB2, ALK, EZR, PSG2, COPS6, CSNK1D, BAIAP2L1, MATK, CBL, DLX1, APLF, RPS6KA1, MAP2K4, APPBP2, PTPRG, SLAMF1, EPB41,
MAP3K1, RNF10, TRIO, PAK1, FN1, KDR, RYR2, TRIOBP, BMI1, SPTB, TSSK3, SMAD5, CLTCL1, EWSR1, EPHB1, CDC7, CDK9, FKBP8, KMT2A, NCAM2, TRIM55, DOK4, ENAH, DOK1, SETMAR,
CSNK2A2, MAPK6, AGAP1, IRS4, STAP2, ATF7IP, EVL, VCAM1, NBN, PDLIM7, EHBP1, RASSF1, EPS8L2, HOXA1, NF1, SH3KBP1, NTRK2, SETDB1, TGFBR2, TNS3, TERF2IP, CAMK2G, NEBL, JAK2, STAT5A,
MEX3B, ATR, GPS1, DLG1, KIF1A, PRKAA1, TRIM46, STUB1, PPP1R12B, MTA1, GRB2, SH3D19, MAPK15, DOCK2, DOK6, KDM1A, XRCC4, COPS2, IRF7, STK36, GRK5, PTPRF, PRDX2, EPB41L3, TEC,
MAPK8, RNF2, FHL3, ASAP2, APBB2, ARHGAP26, DCC, CDC5L, PARVA, SMARCC2, ZYX, ITSN2, ICAM1, DAG1, SNTB1, CDK15, BIN1, LIMS1, MAPK3, INSR, MSN, NUMBL, MKRN3, GIT2, IRF8,
IRF5, TES, NEK2, FGR, HOXA3, EIF2AK4, SH2D3C, PPP1R13L, NAV3, FGFR1, FYB1, CAPNS1, SNTA1, PTPN11, PTPRZ1, TRIM28, BRAF, SORL1, VAV3, DMBT1, AHI1, TNKS, CASK, NTRK1, AFAP1L2,
PSPH, KIR2DS1, CDH10, FYN, TFE3, MET, PXN, BRCA1, CNTN1, A1BG, PDGFRB, ATM, TOMM34, FLNA, KIFBP, NCF4, PKN1, NCOR1, TLN1, LPXN, EZH2, CBLB, PTK2, PBK, HOXA9,
ACVR1B, CSNK2A1, LRRK1, CD2AP, AIP, UTRN, MAP3K14, L1CAM, HIPK3, ARHGEF6, EFS, MYOD1, FUS, NAV2, FHL2, PDLIM1, FLT4, HOXC8, TJP1, SREBF2, PRP4K, CBLC, SH3GL3, TAL1, STIP1,
DMD, RPAP3, COP1, SRC, PRDX4, TFEB, MAG, CNKSR1, SMAD2, NASP, EGFR, GRB10, TNS1, OTX2, DLG2, PHYHIP, EPAS1, DOK3, CLIC5, BCR, MAP2K6, AXL, CHEK2, TGFB1I1, CRKL,
STK40, NECTIN1, TRIP6, NOTCH4, CDK13, EEF1G, EEF2K, CDKN2C, SORBS2, NHEJ1, DNM1, RIPK2, LY6G6F, CDK4, CD22, RCOR1, PDPK1, ILK, PRKG1, PRNP, DLG4, CLSTN1, PHLDA3, CERT1, SPTBN1,
CTDP1, RLIM, LSAMP, S100A8, BMP2K, ARHGAP8, AURKB, CLPB, BMX, MAPK13, FKBP5, ASPM, GSK3B, NKX2-5, PAK3, SHC1, PTPN4, PTPRT, RASA1, UHRF2
